Organism: Homo sapiens
Source: miEAA, GO Annotations indirect mature

microRNAs (103):
- hsa-miR-3692-3p
- hsa-miR-3180-5p
- hsa-miR-888-5p
- hsa-miR-4258
- hsa-let-7g-3p
- hsa-miR-6867-5p
- hsa-miR-548az-5p
- hsa-miR-130a-3p
- hsa-miR-567
- hsa-miR-4724-3p
- hsa-miR-526b-5p
- hsa-miR-2681-5p
- hsa-miR-590-3p
- hsa-miR-6747-3p
- hsa-miR-223-5p
- hsa-miR-27a-3p
- hsa-miR-548ay-3p
- hsa-miR-4787-3p
- hsa-miR-6864-5p
- hsa-miR-3148
- hsa-miR-103a-3p
- hsa-miR-548u
- hsa-miR-3973
- hsa-miR-1976
- hsa-miR-198
- hsa-miR-148b-3p
- hsa-miR-548aa
- hsa-miR-5589-3p
- hsa-miR-181a-5p
- hsa-miR-3940-3p
- hsa-miR-466
- hsa-miR-6126
- hsa-miR-1-3p
- hsa-miR-27b-3p
- hsa-miR-335-5p
- hsa-let-7c-3p
- hsa-miR-877-5p
- hsa-miR-7702
- hsa-miR-4769-3p
- hsa-miR-5011-5p
- hsa-miR-548t-5p
- hsa-miR-7161-5p
- hsa-miR-574-5p
- hsa-miR-574-3p
- hsa-miR-130b-3p
- hsa-miR-489-3p
- hsa-miR-4635
- hsa-miR-96-5p
- hsa-miR-488-5p
- hsa-miR-190a-3p
- hsa-miR-3924
- hsa-miR-4666a-5p
- hsa-miR-4734
- hsa-miR-20b-5p
- hsa-miR-6727-3p
- hsa-miR-548t-3p
- hsa-miR-137-3p
- hsa-miR-486-3p
- hsa-miR-6782-3p
- hsa-miR-525-5p
- hsa-miR-377-3p
- hsa-miR-3121-3p
- hsa-miR-8070
- hsa-miR-4470
- hsa-let-7a-2-3p
- hsa-miR-675-3p
- hsa-miR-297
- hsa-miR-125b-5p
- hsa-miR-596
- hsa-miR-885-3p
- hsa-miR-520g-3p
- hsa-miR-6507-3p
- hsa-miR-4722-3p
- hsa-miR-218-5p
- hsa-miR-1277-5p
- hsa-miR-128-3p
- hsa-miR-192-5p
- hsa-miR-493-3p
- hsa-miR-182-5p
- hsa-miR-7106-5p
- hsa-miR-138-5p
- hsa-miR-4501
- hsa-miR-548as-3p
- hsa-miR-4667-3p
- hsa-miR-10a-5p
- hsa-miR-4742-3p
- hsa-miR-4432
- hsa-miR-4796-3p
- hsa-miR-205-5p
- hsa-miR-670-5p
- hsa-miR-20a-5p
- hsa-miR-520h
- hsa-miR-660-3p
- hsa-miR-578
- hsa-miR-30c-5p
- hsa-miR-6817-5p
- hsa-miR-215-5p
- hsa-miR-423-3p
- hsa-miR-520a-5p
- hsa-miR-548at-3p
- hsa-miR-548ap-3p
- hsa-miR-6882-5p
- hsa-miR-493-5p

microRNA set: LBD domain binding (GO:0050693)
